Gene list: HCFC1_MEL cell line_mm9_1
Species: Mus musculus (genes given as human orthologs)
Database: Harmonizome dataset ENCODE Transcription Factor Binding Site Profiles
Set type: transcription factor binding site profile
Association: gene-transcription factor binding site profile associations by binding of transcription factor near transcription start site of gene in cell line
Measurement: transcription factor DNA-binding by ChIP-seq

Genes (2161):
APEX2, DUSP23, CCDC34, BRAT1, FAM120A, COX14, TMEM267, ARMC9, DNAJC25, CEP76, ATP5F1D, ACTR10, CHMP5, CNOT4, FAM120AOS, COPS3, FBXW2, CENATAC, CLDN25, B3GALT6, ATP1B3, MIMS1, CTDSP1, HROB, ANKLE2,
ENSA, DCAF12, ANKRD16, ABT1, DPCD, CHIC2, FRAT2, CWC27, COG4, ACTB, EFEMP2, CREBBP, DDB2, FBXO11, DOK2, AASDHPPT, DGCR8, FBXL13, CHCHD6, EML2, DHX8, BET1L, FAM167B, DIDO1, ANKS1A,
CDK16, COPB2, CCDC181, CDC26, FOXO4, EDRF1, BNIP2, CBLB, FHIP2B, BCAS2, CCNH, EGLN1, ANAPC10, NAXD, PRXL2A, VPS26C, NAXE, AP3S1, CENPT, DCAF15, EMC7, CDC5L, CMAS, CENPM, ATP1A1,
ARSK, BAK1, ARMC7, ALDH7A1, CIAO1, FAM162A, CEP57L1, CDCA2, DNAJC11, DARS2, DRG1, ATF4, CTBP1, FOXO3, DRAM2, EXOC7, CRYZL1, ATXN2L, AARS2, COQ4, CPT2, CCND3, HYCC2, DEPDC5, ARRDC2,
EEF1G, ABHD8, AP3S2, ACADSB, ATP6AP2, AUH, CBX1, ATP5PB, CIT, ACOT2, DCP1B, DSTYK, DIABLO, APLF, FBL, ARIH2, ANKRD54, ARFGAP2, EIF5, GARIN5A, C1QBP, DAZAP1, CCDC174, DDX20, CEBPZ,
CEP290, AAMDC, CCDC32, CWC22, NOPCHAP1, CCDC62, ADD1, ERCC6, COX7C, DTX2, DAPK3, CCDC77, CARS2, FAM120C, CBX8, ATAD2B, ACTR3B, DHFR, DKKL1, COQ6, DDX54, CDKL3, CNPY2, CATSPERD, CCDC9,
CIMAP2, ELOVL6, CDC16, CDC37, C20orf173, BAD, CSNK1D, SGF29, AIP, CALU, BMPR2, EXOSC3, ABHD14A, CNOT11, MINDY1, ALDH2, ARL14EP, AARSD1, AACS, FAAP24, EIF5B, ABRAXAS2, C16orf90, CAMLG, ATG16L1,
FNDC8, CCNQP1, ANKRD37, EEFSEC, BAZ1B, ECH1, ARL16, TASOR, CGRRF1, FCHSD1, CEP131, CSNK2B, ERMP1, CCNG2, DNPEP, C17orf100, FKBP14, FBXL19, APMAP, FERMT3, ACAA1, AEN, BLM, DMTF1, ERBIN,
BCL7B, TIMM29, COX10, BMF, EP300, ERI3, CCT3, COA4, ANKRD13B, ADAMTS6, AAGAB, CCNA2, ADIPOR1, DCAF5, BUB1B, ACTR8, AGL, CCDC59, BIRC3, DXO, FTSJ3, CCDC14, BBS1, ODR4, ATP5F1B,
RIMOC1, CIRSR, ABCB8, FAM78A, ACVR2B, FBXL8, DPH1, ANKRD46, SACK1G, DENND1A, DUSP28, STEEP1, CPSF2, ARF4, DNAJC19, INKA1, DUS3L, CTPS2, ATG5, CHEK2, ANAPC4, CTU2, CKS2, EXOSC5, CNIH1,
EIF5A, TSLIG2, EXOSC1, FAM204A, DPP3, CDC34, CCZ1, TRAPPC14, ATF5, ARV1, AMMECR1, CRADD, ARPC4, BLOC1S6, BOLA2, ATP6V1H, ATM, CYB5A, ATP5MG, BCLAF1, ARPC3, DNAJC2, ABCE1, C14orf119, CFAP210,
BLOC1S3, BIVM, CPEB3, COX5A, EXOSC7, CLTA, ERCC8, CUL3, CUTA, COX20, AFG3L2, ENY2, SHLD2, AREL1, C19orf25, FCSK, CRBN, ATP5IF1, DDX23, ANAPC1, CEBPB, CCDC142, AUP1, ABTB1, ELP6,
BAHD1, FIP1L1, UQCC6, DNAJC30, CDK5RAP1, TSLIG3B, FAM8A1, FAAP100, CDC40, DCUN1D5, CENPE, AAMP, EXOC1, CACFD1, HDHD5, FKBP1B, SELENOI, CTDSP2, AKT2, DCAF17, AKIRIN1, AURKB, FRA10AC1, DLD, ARFGEF1,
ATF6B, DNAJA3, DET1, CEP41, MINDY3, SIRAL2, DDX51, CEP192, ERLIN2, ALG11, CRTC2, DUSP1, FAM120B, DHCR7, CIRBP, ABCA2, DCTN1, BLOC1S5, FAM50A, BIN2, CHMP2B, AP5Z1, EIF2B1, EFL1, C6orf62,
CCT4, ATP6AP1, G2E3, CWC15, FBXO33, ARHGAP35, ATF2, FAM114A2, CLP1, AIMP1, BRD8, AP4M1, DPM3, CLCN6, DDX10, EIF2B3, BRCA2, CFAP96, HDIP1, SPACA9, BTF3, DDX49, ARMH3, APC, ARHGAP19,
CDKL5, ANKS3, PHAF1, EPN1, CFAP57, CHCHD4, DSCR8, COMMD7, FARSB, CDT1, DESI1, SELENOH, AGPAT1, ARHGAP4, ATP6V1C1, ETF1, COA5, BCOR, ARFIP1, CHST12, RTRAF, CEP44, DHX9, AHDC1, CALM1,
REX1BD, ANXA5, BCORL1, DNAJC16, EPS15L1, ABCC4, FXR2, DKC1, CDKAL1, DPF1, CUL2, CELF1, COMMD4, C9orf72, DIAPH1, AGTPBP1, ETFDH, ABCB6, DDX6, AIRIM, ADPRM, ARL5B, DAG1, COX16, ESYT2,
CLCC1, AGPS, ASPH, NKAPD1, ALG5, EIF2S3, DGUOK, DLG1, ANKRD28, ADCK1, CLK2, DNAJC17, FMR1, C22orf23, ARL1, DNAJB13, BBLN, FLAD1, CCDC167, COQ5, MIGA2, DDX41, ATG7, CASP8AP2, ACTR2,
CEP152, ATOSA, DNAJC5, FLNB, ATPAF2, CBR1, CPEB4, EIF4G3, CEP15, CYLD, EIF3D, CPSF1, COMMD2, CTNNBL1, CNBD2, FAM117B, CCDC28A, CAB39L, CRAMP1, ACAA2, CLEC16A, COG6, BLOC1S1, FOXK1, ABHD12,
CCDC22, ERC1, FANCD2, CHCHD7, CYB5D2, DCP1A, CCNT1, AHCTF1, DPH7, DIS3, ABHD10, ANKRD42, C2CD2L, C8orf76, DUS4L, BAG6, CCDC78, CMC2, EPS15, DIS3L2, BRK1, HAPSTR1, CRCP, ARL13B, B4GALT1,
FKBPL, DCLRE1A, APOBR, DBR1, EIF2AK2, FBRSL1, DNM1, ABHD18, ARAF, DMAP1, BCAP29, DSCC1, INTS13, SLC49A4, DDX3X, AP1S2, FPGS, FBXL18, IFTAP, DRC8, WDCP, DCUN1D3, ACBD4, BMP1, EIF3C,
BBS5, CHMP3, BRD3, C2orf68, CFAP68, ANGEL1, DSN1, ATE1, DAZAP2, ASXL2, AAAS, ADRM1, FDPS, FSAF1, COPG1, CCPG1, COMTD1, DNAJB1, ASF1B, FRS3, CCNI, CCDC87, CHMP4B, DNAJB2, ACBD5,
ADAT2, DMAC2, CKAP2L, D2HGDH, ZFTA, EXO5, ADSS2, C1orf74, EIF1B, RMP64, CFAP298, FGD3, ATG9A, AKAP11, CDK5RAP2, ACOT8, EPM2AIP1, CCM2, ACSL4, PAXX, CDC25B, COMMD9, ACSF2, ERAL1, ACY3,
CTF1, ATF1, AP3D1, CSNK2A1, CYTH1, ARID4A, FIMP1, DNAJB12, CDK10, RAB5IF, AKAP1, ECI1, CINP, F8A1, CHCHD5, FICD, DDX28, FAM133B, ETAA1, DES, C1GALT1C1, DHDDS, EMSY, G3BP2, DUSP12,
CEP164, ERGIC1, CCDC159, API5, ZSWIM9, MAPDA, ACYP1, C18ORF21, ATP2B1, FBXL20, CHD6, ATL2, CHCHD1, ANO8, BRMS1L, ATP6V1G2, CNNM3, CAPZB, ELOVL5, DENND4A, ANXA4, FAM168A, DCTN2, EML4, AMN1,
CHMP2A, ACTN3, EIF2D, ATL3, CHTF18, DDX27, CCT5, CLUH, BBIP1, BLMH, C6orf120, EIF4A2, COA3, ANO9, DUS2, CCDC17, CCDC61, EDC4, BCL2L11, ABHD4, ASB13, CEP295, DHX35, BRIX1, DCAF13,
CUL4A, ALG14, C2orf69, NCBP3, DOLK, COMT, ABCD4, EHMT2, ATG4C, CENPW, CAPRIN1, ENO1, DNAJA2, EXOSC10, FGFR1OP2, ENTREP3, DCTN5, CASP6, DENND6B, ARHGAP30, C5orf24, BZW1, FBXL15, CANT1, ALG1,
CLBA1, ADCK2, DYNLT3, SAMTOR, DHX32, CDK5, ASAH1, CCP110, BTBD8, DPP9, COPZ1, EIF3M, CHUK, DHRS1, DENR, ARL6IP6, EIF4A1, CARF, ARGLU1, MTNAP1, ALAS1, EWSR1, DOCK4, DNLZ, CDC42BPG,
FBXO38, ABCF2, ARFGEF2, BDP1, ARID4B, EME2, DCAF11, DYNC1LI2, DAXX, CCAR1, ACO2, BCL2L12, ADAM10, AIFM1, AVL9, ABHD17A, FNBP4, EIF6, CCNY, CDC25C, AURKA, ELMOD3, APOOL, ATP5MJ, CDPF1,
CHM, FBXO45, CDK2AP2, CNPY3, AKR7A2, BAG1, COPS7B, DAD1, CFAP119, AHSA1, EIF3B, DMAC2L, DALRD3, BCKDHA, FMO5, COX7A2L, BOD1, ARL10, COX6C, ADCY6, EFTUD2, CLCN5, EXOC2, FBXL3, ANKRD9,
BOLA1, FBXO46, EML6, C9orf43, CYC1, FAM156A, CCDC47, BTRC, ARHGAP1, FASTKD5, EAF2, ZNG1A, CAPRIN2, CXorf38, CYCS, FBXO25, CWF19L2, FAM32A, DDRGK1, EMC6, DNALI1, CLINT1, CNBP, CCAR2, CLK1,
DCAF10, BLOC1S2, ACP2, DENND3, CORO1B, CCNL1, ADAM17, CCNDBP1, COX19, CRAT, CCDC71, ARK2N, ACAD11, AFG3L1P, AHCYL2, FASTK, MCRIP2, CAMTA2, DCTN6, CLSTN3, CEP350, DECR2, ANAPC16, CAPN10, DDX46,
CPAP, ATP5PO, COQ9, FBXW7, ARF5, EPOR, ARHGAP26, CLHC1, BCL10, CTC1, BAIAP2, CNOT8, COQ7, DYNLRB1, DDX25, CNIH4, DYNLT1, CCNB1, ACOT13, FTSJ1, ATP5PD, ARFGAP1, FRMD8, ESCO2, CRK,
CD48, EXOSC2, EIF3H, FRYL, CIAO2B, C1orf52, FAM174A, DPY19L4, ELL, CSNK1G3, EP400, ENKD1, DGAT1, DDX3Y, ESRRA, ARL8B, CCDC51, CHERP, CENPQ, ELF1, BRD4, DBI, CHCHD2, ATXN2, EIF2B5,
EYA3, ALDH16A1, ACD, KAT14, ASTE1, CCNYL1, CCDC134, MTRFR, EBAG9, C2orf76, BCDIN3D, CDIN1, EBNA1BP2, ERCC4, CEP120, CCDC86, ALKBH5, ARID3A, FZD7, ENO2, CSTF2, BANP, ATP6V0E1, CHD1L, CHRAC1,
EHMT1, B3GALNT2, ERCC3, CBL, COPS8, COX8A, ANKRD17, DNAAF19, DRC2, ABHD13, CHLSN, FAM221B, FEM1B, CHST14, AGA, AP1S3, DDX39B, BABAM1, EIF3L, ECD, AHCY, DHRS11, FLVCR1, FOXRED1, AURKAIP1,
EXOC4, ALG12, CHD4, MRM2, FYTTD1, FIZ1, EIF2AK1, ARMCX5, CIART, CANX, CDC25A, APH1A, CSNK1G2, ACTMAP, ENPP5, BECN1, COX7A2, MOSMO, BRAP, FBXO6, EXOSC6, CPSF6, CAMKMT, FLYWCH1, FAM185A,
ASPSCR1, CSTPP1, COA6, BSDC1, CDCA3, CC2D1B, EHBP1L1, EME1, COPB1, CDCA8, ACTR1B, BCAS3, ATP5MC3, ATG101, CDK20, AXIN1, CLASP1, CCT7, AGK, CNST, DOP1B, ERH, FBXW5, EIF3E, DMWD,
CDC123, FAU, ATRAID, DCPH1, CTR9, ATF6, ARF1, CLPX, DEXI, FMC1, ATXN7L3B, METTL26, ACLY, FNTB, DNAJC24, EXOSC8, CIAPIN1, FARS2, ARSG, AKAP8, ARPC2, CBR4, EHBP1, CALR, ACP1,
CLASRP, CEP20, FUS, ATRX, B4GALNT1, FBXL17, COG7, BRCC3, FRAT1, ATP11B, CNOT1, E4F1, DBNL, ELK1, CMC1, COG8, CYP4F3, CDK8, COPS5, EIF2B2, FIBP, AGO3, BRD9, AP5M1, AFF4,
ARF3, ADGRV1, ABCD1, CTSD, COPA, FAF1, CYP20A1, BLZF1, DNAAF4, EXOSC9, DHRS4, BPNT1, FOXA3, CLK4, ADAT3, ATPSCKMT, DNAJC14, DTYMK, BOP1, FBXO42, DDX1, ATP7B, DVL2, EDA, CDIPT,
AKT1S1, CPPED1, DRC7, ASRGL1, BABAM2, ANP32A, DNAL4, INTS15, DCP2, EVI5L, CGGBP1, DAGLB, FIGNL1, CDK11B, EIF4A3, ATP6V1A, BCCIP, CRELD2, AHCYL1, ADK, APBA3, DNPH1, SPINDOC, CETN2, FBXO21,
CLSPN, DVL3, FERRY3, ALKBH6, FAM76B, CCT6A, CCDC146, ATP6V0D1, DNAJC18, FUBP1, ANKRD13C, FDX2, SLF2, C8orf58, DHX40, ASB1, COMMD6, BZW2, EAF1, ANAPC5, FBXW4, CRLF2, ARL3, CR1L, AMD1P2,
EARS2, CAAP1, EPB41, FAM216A, BRF2, APLP2, FKTN, BNIP1, ACTG1, PIERCE1, COX18, ATP6V0A2, FAM3A, ATP5F1E, CCNF, EI24, DTWD1, CUL4B, ANKRD10, CHPF, BUB1, CCDC88B, COQ10A, AGFG1, BAX,
C19orf53, FAM219B, DPM1, FIRRM, CKS1B, ABHD16A, BHLHE40, ACVR1B, CUL7, RIOX1, ERG28, PABIR1, ATP6V0B, FBXW9, DCPS, DERL2, DENND4B, CLPTM1, CA11, COG2, BTD, CDNF, DNAJC9, CCNL2, ARF6,
ASCC1, BRPF1, ADAM9, ACIN1, GON7, C17orf75, EMC1, ARID1B, ATP5MC1, ETNK1, BBS2, CPTP, FAM174C, AMDHD2, ATP9B, DHX33, RETREG3, CHCHD3, BCS1L, FAM220A, CPOX, CCT8, ELMOD2, FAM227A, DORIP1,
ERGIC2, ADAT1, CLCN3, ECSIT, CAMSAP2, BIN3, BAHCC1, ELAC2, ECE1, CDC23, ACTR6, ARFIP2, FKBP3, AP5S1, ERLEC1, CNPY4, DOT1L, FUNDC2, FADD, CALR3, CCNT2, DROSHA, EIF1, CDK2AP1, FAM199X,
CCT6B, CENPS, COX11, BRAF, CDCA4, CRLS1, CFDP1, BNIP3L, BRPF3, EFCAB7, ANAPC15, AQP11, FARSA, BCL2L2, ERGIC3, DNASE1L1, DHPS, ARL8A, CASC3, LTAP1, CYB561, FANCB, ERO1B, ERCC6L2, ASNSD1,
CPLANE1, CPQ, CEPT1, ERP29, BBOF1, CAMSAP1, ACSF3, CYB561A3, FAM193B, CAPZA1, DNAL1, ATG3, ABCB7, CHAC2, AVPI1, SLX9, C2CD5, EMC8, DNAJC7, CNOT2, CAPZA2, DAAM1, BBS9, FBXL4, DR1,
CTDP1, ANKRA2, EED, ENTPD5, FANK1, FDXR, BPGM, FAHD1, ANKFY1, DDX24, DNAJC12, DUSP13B, BTF3L4, VCF1, CMPK1, CYBC1, BTAF1, CUEDC2, CARS1, EIF1AX, ARHGAP33, BUD31, DLEC1, HIKESHI, BLVRA,
AZI2, CCNK, CYB5R4, C18orf32, BORCS6, CWC25, FOXK2, POLR1G, C9orf85, AP1M1, VMA22, COQ8B, COX6B1, ATXN10, CHIT1, DYNC1I2, ARPP19, EIF4ENIF1, CAB39, XTBD1, DEGS1, DTD1, DDX55, DCTN3, CTBP2,
FAM149B1, DAND5, BCAT2, BRWD3, CREB3, DNM1L, DDX19A, C4orf33, CBY1, CDC27, CCDC6, NOCT, COMMD10, CDC45, ELAC1, CDK19, ATP5PF, DPP7, CCDC12, DIP2B, CRYL1, BUB3, CCSER2, CCDC157, ADCK5,
ACBD6, CPNE1, AP3B1, DNAJB11, DDA1, ADAMTS10, DENND6A, DCTN4, BCKDK, DAP3, CHD1, DDX47, FRG1, C19orf81, CCDC85C, B3GAT3, G6PC3, DPH3, DYNC1LI1, DPP8, DNAAF5, DNAJC13, EMC3, B4GALT3, BTBD2,
ALKBH8, CFL1, AARS1, AP2S1, EDEM3, C1orf35, WASHC3, DPM2, CHTF8, B4GALT7, EXOSC4, ACOT9, ABCA3, FPGT, DENND1C, CREBRF, CASK, BAG4, DCAF8, ARMC10, ESS2, ABI1, FIG4, DYRK1A, FRS2,
AP1G2, CNOT10, MYG1, COG5, HPF1, EXD2, ENTPD7, VPS50, ANKIB1, ANO10, ARPC5L, FAM76A, ALYREF, ALG3, FBH1, AMER1, DIS3L, KNL1, FGF11, CDCA5, BTBD9, FBXO10, FBXL14, UQCC4, DUSP11,
FOS, ADAM22, AKAP10, BRIP1, EEF1B2, ATP6V1D, EIF3A, CASP2, EEF1E1, ADSL, ABCA7, FOSB, ADNP2, DDX42, ATP6V1E1, PIERCE2, CDC73, EIF2AK3, ARL6IP4, CCDC15, FKBP1A, AKAP8L, AGPAT2, DNAJC3, ARB2A,
CRTC1, C12orf57, ATRN, ATRIP, COMMD5, CENPI, BANF1, ACAP2, ACAD10, B3GNT2, FYCO1, UTP4, CSRNP2, BKGD, CSNK1G1, DNTTIP1, FNTA, CHFR, ALG9, ANKMY2, CHURC1, CCDC97, BUD13, DPF2, C9orf78,
CD320, CEP104, CTNNB1, ATG2B, CIZ1, ATP7A, TRMO, DNAJC4, CEP128, KYAT1, BCAR1, CFAP36, ATAD3A, CYP2U1, ATG4D, CDC6, AGGF1, CHEK1, DENND10, ABCF3, AGO1, FAM89B, LRMDA, CFAP410, CLDN6,
DDI2, CYB5R3, FUCA1, APPBP2, GOLM2, ESCO1, ERCC1, ADPRS, CYTH2, CCDC66, FKBP15, DDX11, COQ3, COPE, C3orf38, SPOUT1, CYB5D1, C1D, APEX1, DDX18, FRRS1, CPSF3, CCHCR1, CMTM6, CCDC57,
ATAD1, AFTPH, EFCAB11, AP3M1, MCRIP1, FOXH1, CHORDC1, DVL1, ALG8, EXO1, CHMP1A, ANAPC13, CENPL, EZH2, C7orf25, CIAO2A, ELOVL1, DEPTOR, ASPM, CD2BP2, CASKIN2, CHMP7, C2CD3, NDUFAF8, CACYBP,
EIF2A, FASTKD1, CERT1, ATL1, ARMC5, C1orf174, EDC3, EIF3I, DONSON, COX15, DOP1A, ACAD9, FEN1, COPG2, CACNB1, ENDOV, APBB3, CLPTM1L, ATOX1, BRMS1, ERI1, ADH5, CHTOP, ARL2, FAM53C,
AATF, FAHD2A, ELMO2, EMC2, C4orf46, DDX31, ENGASE, FBXO47, COLGALT1, ANTKMT, ABHD14B, DOLPP1, BMI1, BAP1, DDX50, CSNK1A1, FLII, DANCR, ELP3, DLST, CUX1, CZIB, CREBL2, SIRAL1, ARMC1,
DLG4, ARCN1, ATG4B, DCLRE1B, C8G, CLCN7, CTDSPL2, CFAP20, FAM229B, C6orf47, CNTROB, CS, BOLA3, BTK, CAGE1, ALG10B, EZH1, ADI1, MAIP1, CRYZ, DPAGT1, ENPP4, AGAP3, FEM1A, CENPU,
ASB6, EIF4H, ATP6V1F, APEH, AP4E1, C6orf89, EIF4G1, DZIP3, EFR3A, BCL2L13, CDK13, DESI2, AHI1, EIF3G, ALKBH7, CLIP2, CDADC1, CEP162, SHFL, COASY, CLN8, ANKRD49, DIMT1, CCDC117, CLDN12,
ECHDC1, RUSF1, EXOC8, CENPK, CHID1, CAPNS1, FAF2, CMSS1, DDB1, EMD, FAN1, EIF4EBP2, CCDC124, FBXW8, DEF6, YJU2B, COA7, FBXO8, PABIR2, ATXN7L3, TRIR, DNAJB4, EXOC3, CCDC126, DYNC2H1,
INTS11, BRME1, CMTR1, ATF7, DCAKD, BORCS7, BFAR, CLTC, ACAD8, CPSF7, C16orf46, CHMP6, C11orf71, COPS4, FZR1, FAM91A1, CIB1, DEF8, CCDC25, CNNM4, FUNDC1, ATAT1, COPS7A, ATP11C, BSG,
EIF1AD, CCDC18, EBP, ANKHD1, CHPF2, CDKN2AIP, AP5B1, DBP, CTDSPL, ATR, RBIS, EEF1A1, FAM193A, APOO, CCDC92, BIRC2, COX7B, ABL1, CHSY1, FARP2, C11orf58, CSTF3, SLF1, CCDC28B, ACO1,
ATAD5, CCL25, ARID5A, ANKRD12, AMMECR1L, AZIN1, CXXC1, COMMD8, AP1G1, TSLIG3A, ASB15, CSK, EIF4E2, DFFA, EFCAB14, PHETA1, CLN5, CLCN2, CEP55, ABCC5, DDX56, CNPPD1, FANCG, CBLL1, C5orf22,
CSPP1, DZANK1, ERLIN1, CDKL4, ARHGDIA, C1orf50, DCUN1D2, ABHD11, ACP6, EEF1D, COA8, DLEU2, BLOC1S4, MIX23, DUSP19, ABL2, ATP13A2, CENPO, ANKRD13A, ATP2B4, BAZ2A, AP4S1, ARL5A, ELAVL1, COG3,
DDX39A, DNAJC28, BRWD1, ARPC5, CDC20, ESD, ALKBH1, MINDY4, ATP5MF, ECT2, ASF1A, BICD2, CENPA, ESF1, B3GALT4, RETREG2, AKR1A1, CDIP1, CCNB2, CFAP52, CCDC137, ARPC1A, DTL, COX5B, DNAJC8,
VPS35L, FBXO48, FDFT1, ERCC6L, DYNLL1, FBXO36, ABCF1, CSDE1, QTGAL, ATP6V0A1, DMXL1, FANCE, APTX, CEP43, ADAR, CDC42SE1, CTDNEP1, CRIPT, ACOX3, ATG2A, G3BP1, FKBP4, DOCK2, FBXW11, CAND1,
CDC37L1, DHX57, COX4I1, BRCA1, ANKZF1, CNN2, DFFB, AKTIP, ATXN7L2, CENPP, CNOT3, FAM53A, FOXP4, ALS2, AASDH, CHMP1B, CCDC71L, CREB1, CEP89, BORA, CUL5, DUS1L, ASB7, DEDD, CFAP184,
DYNC1H1, DHODH, COPS2, DPH6, CEP78, CLPB, CCT2, CEP83, ACVR2A, DQX1, AEBP2, CLIC1, AP2A1, CLN3, DDX52, TWNK, CEP95, C11orf68, COX17, CAMTA1, CTCF, EIF3J, PGGHG, FEM1C, COIL,
AAK1, ANAPC7, CTSA, DLAT, EHD3, ANKRD11, DERL1, TLE5, ANKRD52, CDK12, BET1, EIF2S1, FAM20B, CEP57, FUBP3, FKBP8, EMG1, CACTIN, FLCN, ACTR3, FLNA, ABRAXAS1, CNTD1, CCNC, AP1S1,
AAR2, ACBD3, ACTL6A, ARID1A, BACC1, ARID2, ANKRD24, ACAP3, EXOC6B, DNAJB6, COMMD1, DHX30, C19orf44, CYB561D1, ATG4A, FDXACB1, AP4B1, AKIRIN2, AKT1, CENPN, EMC4, EIF2B4, ATP5ME, FAM222B, ASXL1,
ARHGAP39, DNAAF2, ATP6V0C, CAPN1, ANKRD40, CCDC43, TOGARAM1, ARMC8, CALM3, CENPF, CWF19L1, CLK3, ATP13A1, EEIG1, DDX21, ALG13, FANCC, EIF3K, TEPSIN, FBXL12, ABHD1, CDK4, DNM2, ILRUN, ACADVL,
EXOC3L1, AS3MT, ALDH6A1, BRD2, C1orf159, AK8, ETFA, DDX5, BCL2L1, C15orf61, ELK4, FGF19, BIRC6, AFF1, DGKZ, FBF1, ATG14, ADPGK, RAMAC, DCAF4, EDEM2, DHX38, MICOS13, CNNM2, CTU1,
ERCC2, CEP97, C10orf88, DUSP7, DEDD2, CC2D1A, ASB3, ACOX1, BIRC5, AMZ2, ARIH1, IFT38, C16orf86, EIF4B, ATP5F1A, DDIT3, CNOT6L, COX6A1, ARMC6, ARL6IP1, CSNK1E, ARSA, EXTL3, DNAJC1, ATAD2,
CCS, CDK5RAP3, FCF1, C11orf24, CATSPER2, ESPN, DHX15, PRXL2C, ATXN7, DRG2, ACAT2, CSTF1, DDT, ATXN3, COG1, ARHGAP27, FNDC3A, C19orf47, ABHD17B, DTWD2, DLGAP5, YJU2, C6orf136, C8orf82, FUZ,
ATXN1L, CLASP2, DPH5, FASTKD3, CEP250, CETN3, CRKL, CBLN3, ARFRP1, E2F1, ENOX2, C5orf34, ANAPC11, DDOST, CMTR2, CDK9, ALDH3A2, ERP44, COPS6, AP2M1, ANXA7, C4orf36, CEP63, E2F4, AIMP2,
ALG2, FAM161B, CCNJ, AMD1, C12orf60, FGD6, CUTC, CALCOCO1, EXOC5, CHKB, ARHGEF9, CLNS1A, BAG5, BCAP31, TMEM250, ERCC5, CNOT6, TEDC1, MIGA1, CCDC127, BYSL, ANAPC2, GET3, DARS1, DNAJA1,
CIPC, ARHGAP11A, CBX5, ASCC3, ADO, ANGPTL6, COQ10B, CAPN7, ENOPH1, ELP5, ATG13, ECE2, EEF2, FAM222A, ACTR1A, BCL9, TEDC2, AMBRA1, DCTPP1, B9D1, BRF1, EHD4, ARHGEF1, C5orf15, DDHD1,
CNEP1R1, ODAD3, BLCAP, CDK7, EAPP, ESPL1, FOXJ3, ASCC2, CYB561D2, EMC10, FBXO22, CAP1, CTPS1, DHX16, EXTL2, EXOG, ATP5MC2, DHRS7B, CTNND1, FITM2, DCAF6, ABCC10, CRB3, CBFA2T2, C15orf40,
DNTTIP2, UTP25, ZFTRAF1, EZR, RLIG1, C8orf33, DYM, EIF2S2, DHX29, COQ2, MRNIP, PSME3IP1, CACUL1, BRD7, EID1, MIA2, CSE1L, ATP5F1C, BOD1L1, C2orf42, CABIN1, CSNK2A2, C12orf43, CACNA1F, DNMT3B,
CHAC1, CAMK2G, SPRING1, DNAI7, CLPP, DHX34, ATG12, CDKN2C, C9orf40, DNAJB9, CBS, FBXO9, DPH2, CRNKL1, EIF4E, BCLAF3, DOHH, ETV3, BMS1, FOXN2, DHX37, FLOT1, ERF, FAM13B, EPG5,
CARM1, CALM2, ADNP, CYB5B, CISD2, FANCM, AP1AR, DRAP1, CHAMP1, FIS1, EDF1, EFNB1, ELP2, BRDT, MTRES1, CPSF4, FTO, CHAF1A, EHD1, DHX36, FBXL6, C2CD2, FBXO28, ELP4, DCAF7,
BBS4, ATN1, EIF3F, AP2B1, BID, BMP2K, EPRS1, CTNS, FXR1, DNAJC27, AQR
